DNA geometric change
Homo sapiens, Harmonizome dataset GO Biological Process Annotations 2025

The process in which a transformation is induced in the geometry of a DNA double helix, resulting in a change in twist, writhe, or both, but with no change in linking number. Includes the unwinding of double-stranded DNA by helicases. (Gene Ontology, GO_0032392)

Link: http://amigo.geneontology.org/amigo/term/GO:0032392
Set type: biological process
Association: gene-biological process associations from curated gene annotations
Measurement: association by literature curation

Genes (8):
- HMGB2 (high mobility group box 2)
- BLM (BLM RecQ like helicase)
- DNA2 (DNA replication helicase/nuclease 2)
- HMGB3 (high mobility group box 3)
- HMGB1 (high mobility group box 1)
- HNRNPA2B1 (heterogeneous nuclear ribonucleoprotein A2/B1)
- WRN (WRN RecQ like helicase)
- MTERF1 (mitochondrial transcription termination factor 1)
